# skeletal muscle contraction

Organism: Mus musculus
Source: Gene Ontology annotations
Aspect: biological process
Evidence codes: IBA biological aspect of ancestor; IEA electronic annotation; IMP mutant phenotype; ISO sequence orthology; ISS sequence or structural similarity

A process in which force is generated within skeletal muscle tissue, resulting in a change in muscle geometry. Force generation involves a chemo-mechanical energy conversion step that is carried out by the actin/myosin complex activity, which generates force through ATP hydrolysis. In the skeletal muscle, the muscle contraction takes advantage of an ordered sarcomeric structure and in most cases it is under voluntary control.

Genes annotated directly (18):
- Tnni2 (troponin I, skeletal, fast 2): involved in, IBA; IEA; ISO
- Jsrp1 (junctional sarcoplasmic reticulum protein 1): involved in, ISS; IBA; ISO
- Chrne (cholinergic receptor, nicotinic, epsilon polypeptide): involved in, IBA; ISO
- Ccdc78 (coiled-coil domain containing 78): involved in, ISS; ISO
- Chrnb1 (cholinergic receptor nicotinic beta 1 subunit): involved in, IBA; ISO; IEA
- Tcap (titin-cap): involved in, IBA; IEA
- Eef2 (eukaryotic translation elongation factor 2): involved in, IEA
- Homer1 (homer scaffolding protein 1): acts upstream of or within, IMP PMID:18268005
- Tnnc2 (troponin C2, fast): involved in, ISS; IBA; IEA; ISO
- Stac3 (SH3 and cysteine rich domain 3): involved in, ISS; IBA; IEA; ISO
- Ca3 (carbonic anhydrase 3): involved in, IEA
- Chrna1 (cholinergic receptor nicotinic alpha 1 subunit): involved in, IBA; ISO; IEA
- Tnnt1 (troponin T1, skeletal, slow): involved in, ISO
- Chrnd (cholinergic receptor, nicotinic, delta polypeptide): involved in, IBA; ISO; IEA
- Rcsd1 (RCSD domain containing 1): involved in, ISS
- Chrng (cholinergic receptor, nicotinic, gamma polypeptide): involved in, IBA; ISO
- Tnnt3 (troponin T3, skeletal, fast): involved in, IBA; ISO
- Hsp90aa1 (heat shock protein 90, alpha (cytosolic), class A member 1): involved in, IEA

Genes annotated directly: involved in, IBA (6):
- Mb (myoglobin)
- Stac (src homology three (SH3) and cysteine rich domain)
- Stac2 (SH3 and cysteine rich domain 2)
- Tnnc1 (troponin C, cardiac/slow skeletal)
- Tnni1 (troponin I, skeletal, slow 1)
- Tnni3 (troponin I, cardiac 3)

Genes annotated directly: involved in, IEA; ISO (4):
Myh8, Myh7, Myh3, Myh14

Further genes annotated to more specific terms (7):
Selenon Synm Adrb2 Dmpk Gaa Ddit3 Atp8a2

Identifier: GO:0003009
Parent terms: is a striated muscle contraction; part of musculoskeletal movement
Child terms with annotated genes: voluntary skeletal muscle contraction (2); involuntary skeletal muscle contraction (6); regulation of excitatory postsynaptic membrane potential involved in skeletal muscle contraction (1)
